TMEM9B (Homo sapiens): relations recorded in MSigDB transcription factor motif sets

TMEM9B has its expression controlled by E4F1; ELK1; GABPA; GABPB2; SP1.